# adenine binding

Organism: Candida albicans SC5314
Source: Gene Ontology annotations
Aspect: molecular function
Evidence codes: IBA biological aspect of ancestor

Binding to adenine, a purine base.

Genes annotated directly (1):
- APT1 (adenine phosphoribosyltransferase): enables, IBA

Identifier: GO:0002055
Synonyms: 6-aminopurine binding
Parent terms: is a purine nucleobase binding
